SADDAN
Xenopus laevis, Alliance of Genome Resources disease annotations

A syndrome characterized by severe achondroplasia, developmental delay and acanthosis nigricans that has material basis in heterozygous mutation in the FGFR3 gene on chromosome 4p16.

Identifier: DOID:0111158
Synonyms: SADDAN dysplasia; SADDAN dysplasias; severe achondroplasia with developmental delay and acanthosis nigricans
Parent terms: is a autosomal dominant disease; is a syndrome; is a achondroplasia
Evidence codes: IEA electronic annotation

Associated genes (2):
- fgfr3.S (fibroblast growth factor receptor 3 (achondroplasia, thanatophoric dwarfism) S homeolog): implicated via orthology, IEA based on FGFR3 (Hsa)
- fgfr3.L (fibroblast growth factor receptor 3 (achondroplasia, thanatophoric dwarfism) L homeolog): implicated via orthology, IEA based on FGFR3 (Hsa)
